Organism: Xenopus tropicalis
Source: Gene Ontology annotations
Aspect: cellular component
Evidence codes: IEA electronic annotation

Genes annotated directly: located in, IEA (5):
slc66a1, XB5947741, slc66a1l, XB5903316, MGC69309

Further genes annotated to more specific terms (152):
abca2, abcb6, abcb9, abhd6, acp2, ap5m1, arl10b, arl8a, arl8b, atp13a2, atp6ap2, bloc1s1, bloc1s2, borcs5, borcs7, borcs8, bri3, cd63, cd68, cdip1, clcn3, clcn4, clcn5, clcn6, clcn7,
cln3, cln5, ctns, dram1, flcn, fnip1, fnip2, gaa, glmp, gpr137b, gpr137c, gpr143, hps4, hps6, kcnk6, kics2, kxd1, lamp1, lamp2, lamp3, lamp5, lamtor1, lamtor2, lamtor3l, lamtor4,
lamtor5, laptm4a, laptm4b, litaf, litafd, lmbrd1, LOC100485343, LOC100498592, LOC101730868, LOC105948244, LOC108645255, lrrc8a, lrrc8c, lrrc8d, lrrc8e, m6pr, mapkap1, marchf1, marchf2, marchf8, mcoln1, mcoln3, mfsd1, mfsd8, mhc2-daa,
mhc2-dab, mhc2-dcb, mhc2-dma, mios, mlst8, mreg, mtor, neu1, p2rx4, pip4p1, pip4p2, plekhm1, plekhm2, rab12, rab30, rab39b, rab7a, rheb, rnf13, rnf152, rnf167, rragc, rragd, sar1a, sar1b,
scarb2, sec13, seh1l, slc11a1, slc11a2, slc12a9, slc15a4, slc17a5, slc17a9, slc2a6, slc30a2, slc30a3, slc30a4, slc37a3, slc38a7, slc38a9, slc39a14, slc46a3, slc48a1, slc49a4, sort1, spag9, spns1, sppl2a, sppl2b,
syt7, tab2, tbc1d7, tecpr1, tm6sf1, tmem106b, tmem192, tmem44, tmem45b, tmem59, tmem79, tmem9b, tpcn1, tpcn2, trim23, tsc2, tspan1, vamp7, vopp1, vps11, vps16, vps18, vps33a, vps33b, vps39,
vps41, wdr24

GO term: lytic vacuole membrane
The lipid bilayer surrounding a lytic vacuole and separating its contents from the cytoplasm of the cell.
Identifier: GO:0098852
Parent terms: is a vacuolar membrane; part of lytic vacuole
Child terms with annotated genes: lysosomal membrane (156)
